Organism: Homo sapiens
Source: miEAA, miRTarBase mature

microRNAs (1):
- hsa-miR-125a-5p

microRNA set: TTC30B
